Phenotype: toxin resistance: increased (part 4 of 6)
Species: Saccharomyces cerevisiae S288C
Database: Saccharomyces Genome Database phenotype annotations
Description: The level of resistance to toxins, poisonous compounds that are produced by cells or organisms.
Child terms with annotated genes: toxin resistance: increased (dermaseptin s3(1-16)-NH2) (22); toxin resistance: increased (Ala-Eth) (58); toxin resistance: increased (syringomycin E) (2)

Genes whose perturbation gives this phenotype, continued:
- NAM7: null, classical genetics, TDP-43; human RNA-binding protein that forms inclusions and aggregates in ALS disease models PMID:23104007
- TOD6: overexpression, systematic mutation set, α-synuclein, overexpression suppresses toxicity of α-syn PMID:28131822
- MYO2: conditional, systematic mutation set, permissive temperature (22°C) | Aβ42, increased resistance to the toxicity of Aβ42, a 42 AA aggregate prone proteolytic product of the hum PMID:32054832
- DUS1: repressible, systematic mutation set, TDP-43; human RNA-binding protein that forms inclusions and aggregates in ALS disease models PMID:23104007
- TPI1: conditional, systematic mutation set, permissive temperature (22°C) | Aβ42, increased resistance to the toxicity of Aβ42, a 42 AA aggregate prone proteolytic product of the hum PMID:32054832
- PTC3: null, classical genetics, PAF26, de novo-designed antimicrobial hexapeptide; 64 uM PMID:21078184
- SWD3: repressible, systematic mutation set, TDP-43; human RNA-binding protein that forms inclusions and aggregates in ALS disease models PMID:23104007
- CDC10: conditional, systematic mutation set, permissive temperature (22°C) | Aβ42, increased resistance to the toxicity of Aβ42, a 42 AA aggregate prone proteolytic product of the hum PMID:32054832
- ARO9: null, classical genetics, Htt103Q PMID:15806102
- YPK1: null, classical genetics, alpha-synuclein PMID:18634833
- SOL2: null, systematic mutation set, Aβ42, increased resistance to the toxicity of Aβ42, a 42 AA aggregate prone proteolytic product of the hum PMID:32054832
- SGS1 (ATP-dependent DNA helicase SGS1): null, systematic mutation set, Aβ42, increased resistance to the toxicity of Aβ42, a 42 AA aggregate prone proteolytic product of the hum PMID:32054832
- PFY1: conditional, systematic mutation set, permissive temperature (22°C) | Aβ42, increased resistance to the toxicity of Aβ42, a 42 AA aggregate prone proteolytic product of the hum PMID:32054832
- YDR239C: null, systematic mutation set, Aβ42, increased resistance to the toxicity of Aβ42, a 42 AA aggregate prone proteolytic product of the hum PMID:32054832
- MSO1 (Mso1p): null, systematic mutation set, Htt103Q PMID:15806102
- EMI1: null, homozygous diploid, systematic mutation set, cathelicidin KR20, a derivative of a human cationic antimicr PMID:23208710; conditional, systematic mutation set, permissive temperature (22°C) | Aβ42, increased resistance to the toxicity of Aβ42, a 42 AA aggregate prone proteolytic product of the hum PMID:32054832; null, systematic mutation set, Aβ42, increased resistance to the toxicity of Aβ42, a 42 AA aggregate prone proteolytic product of the hum PMID:32054832
- HAT2: null, systematic mutation set, Aβ42, increased resistance to the toxicity of Aβ42, a 42 AA aggregate prone proteolytic product of the hum PMID:32054832
- PPH3: repressible, systematic mutation set, TDP-43; human RNA-binding protein that forms inclusions and aggregates in ALS disease models PMID:23104007
- SKT5: null, homozygous diploid, systematic mutation set, K. lactis zymocin; killer eclipse assay; partial resistance PMID:18755837
- SEC12: conditional, systematic mutation set, permissive temperature (22°C) | Aβ42, increased resistance to the toxicity of Aβ42, a 42 AA aggregate prone proteolytic product of the hum PMID:32054832
- YPT7 (Rab family GTPase YPT7): conditional, systematic mutation set, permissive temperature (22°C) | Aβ42, increased resistance to the toxicity of Aβ42, a 42 AA aggregate prone proteolytic product of the hum PMID:32054832
- LSM6 (U4/U6-U5 snRNP complex subunit LSM6): conditional, systematic mutation set, permissive temperature (22°C) | Aβ42, increased resistance to the toxicity of Aβ42, a 42 AA aggregate prone proteolytic product of the hum PMID:32054832; null, systematic mutation set, Aβ42, increased resistance to the toxicity of Aβ42, a 42 AA aggregate prone proteolytic product of the hum PMID:32054832
- YBR144C: null, systematic mutation set, Aβ42, increased resistance to the toxicity of Aβ42, a 42 AA aggregate prone proteolytic product of the hum PMID:32054832
- YMR193C-A: null, homozygous diploid, systematic mutation set, K. lactis zymocin; killer eclipse assay; partial resistance PMID:18755837
- ARG56: null, classical genetics, PAF26, de novo-designed antimicrobial hexapeptide; 64 uM PMID:21078184
- YCR101C: null, systematic mutation set, Aβ42, increased resistance to the toxicity of Aβ42, a 42 AA aggregate prone proteolytic product of the hum PMID:32054832
- IZH2: null, classical genetics, tobacco antifungal protein osmotin PMID:15664187
- CLN3: null, systematic mutation set, Aβ42, increased resistance to the toxicity of Aβ42, a 42 AA aggregate prone proteolytic product of the hum PMID:32054832
- CHS7: null, homozygous diploid, systematic mutation set, K. lactis zymocin; killer eclipse assay; full resistance PMID:18755837
- SNZ1: null, systematic mutation set, Aβ42, increased resistance to the toxicity of Aβ42, a 42 AA aggregate prone proteolytic product of the hum PMID:32054832
- STE7: null, classical genetics, PAF26, de novo-designed antimicrobial hexapeptide; 64 uM PMID:21078184
- NSE4 (Smc5-Smc6 complex subunit NSE4): conditional, systematic mutation set, permissive temperature (22°C) | Aβ42, increased resistance to the toxicity of Aβ42, a 42 AA aggregate prone proteolytic product of the hum PMID:32054832
- POP7: conditional, systematic mutation set, permissive temperature (22°C) | Aβ42, increased resistance to the toxicity of Aβ42, a 42 AA aggregate prone proteolytic product of the hum PMID:32054832
- TMA23: null, homozygous diploid, systematic mutation set, cathelicidin KR20, a derivative of a human cationic antimicr PMID:23208710
- YPR099C: repressible, systematic mutation set, TDP-43; human RNA-binding protein that forms inclusions and aggregates in ALS disease models PMID:23104007
- ATP7: null, classical genetics, increased resistance to treatment with the 1 µM of the antifungal plant defensin Ppdef1 PMID:38248963
- CQD2: null, systematic mutation set, Aβ42, increased resistance to the toxicity of Aβ42, a 42 AA aggregate prone proteolytic product of the hum PMID:32054832
- DBP3 (RNA-dependent ATPase DBP3): null, homozygous diploid, systematic mutation set, K. lactis zymocin; killer eclipse assay; partial resistance PMID:18755837
- ALK2: null, systematic mutation set, Aβ42, increased resistance to the toxicity of Aβ42, a 42 AA aggregate prone proteolytic product of the hum PMID:32054832
- YLR236C: null, systematic mutation set, Aβ42, increased resistance to the toxicity of Aβ42, a 42 AA aggregate prone proteolytic product of the hum PMID:32054832
- UBP14: null, systematic mutation set, Aβ42, increased resistance to the toxicity of Aβ42, a 42 AA aggregate prone proteolytic product of the hum PMID:32054832
- IMP4: conditional, systematic mutation set, permissive temperature (22°C) | Aβ42, increased resistance to the toxicity of Aβ42, a 42 AA aggregate prone proteolytic product of the hum PMID:32054832
- HTA1: null, systematic mutation set, Aβ42, increased resistance to the toxicity of Aβ42, a 42 AA aggregate prone proteolytic product of the hum PMID:32054832
- POL5: conditional, systematic mutation set, permissive temperature (22°C) | Aβ42, increased resistance to the toxicity of Aβ42, a 42 AA aggregate prone proteolytic product of the hum PMID:32054832
- DBP7: null, homozygous diploid, systematic mutation set, K. lactis zymocin; killer eclipse assay; partial resistance PMID:18755837
- LCB1: conditional, systematic mutation set, permissive temperature (22°C) | Aβ42, increased resistance to the toxicity of Aβ42, a 42 AA aggregate prone proteolytic product of the hum PMID:32054832
- CDC24: null, heterozygous diploid, systematic mutation set, cathelicidin KR20, a derivative of a human cationic antimicr PMID:23208710; conditional, systematic mutation set, permissive temperature (22°C) | Aβ42, increased resistance to the toxicity of Aβ42, a 42 AA aggregate prone proteolytic product of the hum PMID:32054832
- FUS3: overexpression, systematic mutation set, α-synuclein, overexpression suppresses toxicity of α-syn PMID:28131822
- VHS2: null, systematic mutation set, Aβ42, increased resistance to the toxicity of Aβ42, a 42 AA aggregate prone proteolytic product of the hum PMID:32054832
- LSM7: null, homozygous diploid, systematic mutation set, cathelicidin KR20, a derivative of a human cationic antimicr PMID:23208710
- CTF13: conditional, systematic mutation set, permissive temperature (22°C) | Aβ42, increased resistance to the toxicity of Aβ42, a 42 AA aggregate prone proteolytic product of the hum PMID:32054832
- UAF30: null, homozygous diploid, systematic mutation set, K. lactis zymocin; killer eclipse assay; partial resistance PMID:18755837
- MSL5: conditional, systematic mutation set, permissive temperature (22°C) | Aβ42, increased resistance to the toxicity of Aβ42, a 42 AA aggregate prone proteolytic product of the hum PMID:32054832
- RPL27B: repressible, systematic mutation set, TDP-43; human RNA-binding protein that forms inclusions and aggregates in ALS disease models PMID:23104007
- YEF3: null, heterozygous diploid, systematic mutation set, lactoferricin amino acids 1-11, a derivative of a human cati PMID:23208710
- CTR1: null, classical genetics, Theobroma cacao pathogenesis-related protein 10 (TcPR-10) PMID:19061401
- CAB5: conditional, systematic mutation set, permissive temperature (22°C) | Aβ42, increased resistance to the toxicity of Aβ42, a 42 AA aggregate prone proteolytic product of the hum PMID:32054832
- YPD1: null, heterozygous diploid, systematic mutation set, lactoferricin amino acids 1-11, a derivative of a human cati PMID:23208710
- ISW2: null, homozygous diploid, systematic mutation set, MUC7 12-mer, a derivative of a human cationic antimicrobial  PMID:23208710; null, homozygous diploid, systematic mutation set, lactoferricin amino acids 1-11, a derivative of a human cati PMID:23208710
- SLX8: conditional, systematic mutation set, permissive temperature (22°C) | Aβ42, increased resistance to the toxicity of Aβ42, a 42 AA aggregate prone proteolytic product of the hum PMID:32054832; null, systematic mutation set, Aβ42, increased resistance to the toxicity of Aβ42, a 42 AA aggregate prone proteolytic product of the hum PMID:32054832
- TED1: null, homozygous diploid, systematic mutation set, MUC7 12-mer, a derivative of a human cationic antimicrobial  PMID:23208710; null, homozygous diploid, systematic mutation set, lactoferricin amino acids 1-11, a derivative of a human cati PMID:23208710
- OST1 (dolichyl-diphosphooligosaccharide--protein glycotransferase subunit OST1): null, heterozygous diploid, systematic mutation set, lactoferricin amino acids 1-11, a derivative of a human cati PMID:23208710
- RPS22B: conditional, systematic mutation set, permissive temperature (22°C) | Aβ42, increased resistance to the toxicity of Aβ42, a 42 AA aggregate prone proteolytic product of the hum PMID:32054832
- RPS24A: null, systematic mutation set, Aβ42, increased resistance to the toxicity of Aβ42, a 42 AA aggregate prone proteolytic product of the hum PMID:32054832
- RCH1: null, systematic mutation set, Aβ42, increased resistance to the toxicity of Aβ42, a 42 AA aggregate prone proteolytic product of the hum PMID:32054832
- MVP1: null, systematic mutation set, Aβ42, increased resistance to the toxicity of Aβ42, a 42 AA aggregate prone proteolytic product of the hum PMID:32054832
- MSY1: repressible, systematic mutation set, TDP-43; human RNA-binding protein that forms inclusions and aggregates in ALS disease models PMID:23104007
- MRN1: overexpression, systematic mutation set, α-synuclein, overexpression suppresses toxicity of α-syn PMID:28131822
- YKL107W: repressible, systematic mutation set, TDP-43; human RNA-binding protein that forms inclusions and aggregates in ALS disease models PMID:23104007
- MDM34: conditional, systematic mutation set, permissive temperature (22°C) | Aβ42, increased resistance to the toxicity of Aβ42, a 42 AA aggregate prone proteolytic product of the hum PMID:32054832
- ITT1: null, systematic mutation set, Aβ42, increased resistance to the toxicity of Aβ42, a 42 AA aggregate prone proteolytic product of the hum PMID:32054832
- UPS1: conditional, systematic mutation set, permissive temperature (22°C) | Aβ42, increased resistance to the toxicity of Aβ42, a 42 AA aggregate prone proteolytic product of the hum PMID:32054832
- TSC10: conditional, systematic mutation set, permissive temperature (22°C) | Aβ42, increased resistance to the toxicity of Aβ42, a 42 AA aggregate prone proteolytic product of the hum PMID:32054832
- TAD3: conditional, systematic mutation set, permissive temperature (22°C) | Aβ42, increased resistance to the toxicity of Aβ42, a 42 AA aggregate prone proteolytic product of the hum PMID:32054832
- YDR445C: null, systematic mutation set, Aβ42, increased resistance to the toxicity of Aβ42, a 42 AA aggregate prone proteolytic product of the hum PMID:32054832
- BFR1: null, systematic mutation set, Htt103Q PMID:15806102; overexpression, systematic mutation set, TDP-43; human RNA-binding protein that forms inclusions and aggregates in ALS disease models PMID:24336168
- FUN14: overexpression, systematic mutation set, α-synuclein, overexpression suppresses toxicity of α-syn PMID:28131822
- HCR1: repressible, systematic mutation set, TDP-43; human RNA-binding protein that forms inclusions and aggregates in ALS disease models PMID:23104007
- ERG10: conditional, systematic mutation set, permissive temperature (22°C) | Aβ42, increased resistance to the toxicity of Aβ42, a 42 AA aggregate prone proteolytic product of the hum PMID:32054832
- DPH5: unspecified, classical genetics, diptheria toxin PMID:3915773; null, classical genetics, ATP ribosylase domain of DT; phenotype consistent with defects in dipthamide formation PMID:23468660
- STE11: null, classical genetics, PAF26, de novo-designed antimicrobial hexapeptide; 64 uM PMID:21078184
- SSC1: conditional, systematic mutation set, permissive temperature (22°C) | Aβ42, increased resistance to the toxicity of Aβ42, a 42 AA aggregate prone proteolytic product of the hum PMID:32054832
- TUM1: null, homozygous diploid, systematic mutation set, K. lactis zymocin; killer eclipse assay; partial resistance PMID:18755837
- ATP4: null, classical genetics, resistance to human 43-kDa TAR DNA binding protein (TDP-43) implicated in amyotrophic lateral sclero PMID:21471218
- RPS20: repressible, systematic mutation set, TDP-43; human RNA-binding protein that forms inclusions and aggregates in ALS disease models PMID:23104007
- CDC45: conditional, systematic mutation set, permissive temperature (22°C) | Aβ42, increased resistance to the toxicity of Aβ42, a 42 AA aggregate prone proteolytic product of the hum PMID:32054832
- TSR3 (ribosome biogenesis protein TSR3): repressible, systematic mutation set, TDP-43; human RNA-binding protein that forms inclusions and aggregates in ALS disease models PMID:23104007
- TDH2: null, homozygous diploid, competitive growth, MUC7 12-mer RKSYKCLHKRCR; cationic antimicrobial peptide derived from human salivary mucin PMID:19596888; null, homozygous diploid, systematic mutation set, lactoferricin amino acids 1-11, a derivative of a human cati PMID:23208710
- LAA2: null, systematic mutation set, Aβ42, increased resistance to the toxicity of Aβ42, a 42 AA aggregate prone proteolytic product of the hum PMID:32054832
- RPL16B: repressible, systematic mutation set, TDP-43; human RNA-binding protein that forms inclusions and aggregates in ALS disease models PMID:23104007
- ATP18: null, classical genetics, resistance to human 43-kDa TAR DNA binding protein (TDP-43) implicated in amyotrophic lateral sclero PMID:21471218; conditional, systematic mutation set, permissive temperature (22°C) | Aβ42, increased resistance to the toxicity of Aβ42, a 42 AA aggregate prone proteolytic product of the hum PMID:32054832
- UBP13: null, systematic mutation set, Aβ42, increased resistance to the toxicity of Aβ42, a 42 AA aggregate prone proteolytic product of the hum PMID:32054832
- DED1: conditional, systematic mutation set, permissive temperature (22°C) | Aβ42, increased resistance to the toxicity of Aβ42, a 42 AA aggregate prone proteolytic product of the hum PMID:32054832
- SWI6: null, homozygous diploid, systematic mutation set, MUC7 12-mer, a derivative of a human cationic antimicrobial  PMID:23208710; null, homozygous diploid, systematic mutation set, lactoferricin amino acids 1-11, a derivative of a human cati PMID:23208710
- UTP6: conditional, systematic mutation set, permissive temperature (22°C) | Aβ42, increased resistance to the toxicity of Aβ42, a 42 AA aggregate prone proteolytic product of the hum PMID:32054832
- ALG2 (GDP-Man:Man(1)GlcNAc(2)-PP-dolichol alpha-1,3-mannosyltransferase): conditional, systematic mutation set, permissive temperature (22°C) | Aβ42, increased resistance to the toxicity of Aβ42, a 42 AA aggregate prone proteolytic product of the hum PMID:32054832
- PPA2: null, homozygous diploid, systematic mutation set, MUC7 12-mer, a derivative of a human cationic antimicrobial  PMID:23208710
- HSV2: null, homozygous diploid, systematic mutation set, MUC7 12-mer, a derivative of a human cationic antimicrobial  PMID:23208710; null, homozygous diploid, systematic mutation set, cathelicidin KR20, a derivative of a human cationic antimicr PMID:23208710
- LAS1: repressible, systematic mutation set, TDP-43; human RNA-binding protein that forms inclusions and aggregates in ALS disease models PMID:23104007
- CDH1: overexpression, classical genetics, 103Q; expansion of the huntington polyQ domain PMID:19066445
- YCR102W-A: null, systematic mutation set, Aβ42, increased resistance to the toxicity of Aβ42, a 42 AA aggregate prone proteolytic product of the hum PMID:32054832
- CCE1: null, systematic mutation set, TDP-43; human RNA-binding protein that forms inclusions and aggregates in ALS disease models PMID:23104007
- SNA3: repressible, systematic mutation set, TDP-43; human RNA-binding protein that forms inclusions and aggregates in ALS disease models PMID:23104007
- DGA1: null, homozygous diploid, systematic mutation set, lactoferricin amino acids 1-11, a derivative of a human cati PMID:23208710
- RIM15: overexpression, systematic mutation set, TDP-43; human RNA-binding protein that forms inclusions and aggregates in ALS disease models PMID:24336168
- TOS3: null, systematic mutation set, Aβ42, increased resistance to the toxicity of Aβ42, a 42 AA aggregate prone proteolytic product of the hum PMID:32054832
- NNK1: overexpression, systematic mutation set, TDP-43; human RNA-binding protein that forms inclusions and aggregates in ALS disease models PMID:24336168
- YPL080C: repressible, systematic mutation set, TDP-43; human RNA-binding protein that forms inclusions and aggregates in ALS disease models PMID:23104007
- RPL7A: null, homozygous diploid, systematic mutation set, K. lactis zymocin; killer eclipse assay; partial resistance PMID:18755837; repressible, systematic mutation set, TDP-43; human RNA-binding protein that forms inclusions and aggregates in ALS disease models PMID:23104007
- ARR2: null, systematic mutation set, Aβ42, increased resistance to the toxicity of Aβ42, a 42 AA aggregate prone proteolytic product of the hum PMID:32054832
- SRP101: conditional, systematic mutation set, permissive temperature (22°C) | Aβ42, increased resistance to the toxicity of Aβ42, a 42 AA aggregate prone proteolytic product of the hum PMID:32054832
- SAP185 (Sap185p): null, classical genetics, K. lactis zymocin PMID:11779790
- TSC11: conditional, systematic mutation set, permissive temperature (22°C) | Aβ42, increased resistance to the toxicity of Aβ42, a 42 AA aggregate prone proteolytic product of the hum PMID:32054832
- ASF1 (nucleosome assembly factor ASF1): conditional, systematic mutation set, permissive temperature (22°C) | Aβ42, increased resistance to the toxicity of Aβ42, a 42 AA aggregate prone proteolytic product of the hum PMID:32054832; null, systematic mutation set, Aβ42, increased resistance to the toxicity of Aβ42, a 42 AA aggregate prone proteolytic product of the hum PMID:32054832
- EXO70: conditional, systematic mutation set, permissive temperature (22°C) | Aβ42, increased resistance to the toxicity of Aβ42, a 42 AA aggregate prone proteolytic product of the hum PMID:32054832
- YAR1 (Yar1p): null, systematic mutation set, Aβ42, increased resistance to the toxicity of Aβ42, a 42 AA aggregate prone proteolytic product of the hum PMID:32054832
- YIH1: null, systematic mutation set, Aβ42, increased resistance to the toxicity of Aβ42, a 42 AA aggregate prone proteolytic product of the hum PMID:32054832
- GTS1: null, homozygous diploid, systematic mutation set, lactoferricin amino acids 1-11, a derivative of a human cati PMID:23208710
- YNR014W: overexpression, systematic mutation set, α-synuclein, overexpression suppresses toxicity of α-syn PMID:28131822
- PUG1: null, classical genetics, Htt103Q PMID:15806102; null, systematic mutation set, Htt103Q PMID:15806102
- MPC1: repressible, systematic mutation set, TDP-43; human RNA-binding protein that forms inclusions and aggregates in ALS disease models PMID:23104007
- ENT1: null, systematic mutation set, Aβ42, increased resistance to the toxicity of Aβ42, a 42 AA aggregate prone proteolytic product of the hum PMID:32054832
- SIN3: null, systematic mutation set, Aβ42, increased resistance to the toxicity of Aβ42, a 42 AA aggregate prone proteolytic product of the hum PMID:32054832
- SNA2: null, systematic mutation set, Htt103Q PMID:15806102
- ELF1: null, homozygous diploid, systematic mutation set, lactoferricin amino acids 1-11, a derivative of a human cati PMID:23208710
- RRP8: repressible, systematic mutation set, TDP-43; human RNA-binding protein that forms inclusions and aggregates in ALS disease models PMID:23104007; conditional, systematic mutation set, permissive temperature (22°C) | Aβ42, increased resistance to the toxicity of Aβ42, a 42 AA aggregate prone proteolytic product of the hum PMID:32054832; null, systematic mutation set, Aβ42, increased resistance to the toxicity of Aβ42, a 42 AA aggregate prone proteolytic product of the hum PMID:32054832
- GSY2: null, systematic mutation set, Aβ42, increased resistance to the toxicity of Aβ42, a 42 AA aggregate prone proteolytic product of the hum PMID:32054832
- MBP1: null, homozygous diploid, systematic mutation set, MUC7 12-mer, a derivative of a human cationic antimicrobial  PMID:23208710
- DUG1: null, homozygous diploid, systematic mutation set, lactoferricin amino acids 1-11, a derivative of a human cati PMID:23208710
- TRM7: null, systematic mutation set, Aβ42, increased resistance to the toxicity of Aβ42, a 42 AA aggregate prone proteolytic product of the hum PMID:32054832
- LAP3: null, homozygous diploid, systematic mutation set, MUC7 12-mer, a derivative of a human cationic antimicrobial  PMID:23208710; null, homozygous diploid, systematic mutation set, lactoferricin amino acids 1-11, a derivative of a human cati PMID:23208710
- BRR1: repressible, systematic mutation set, TDP-43; human RNA-binding protein that forms inclusions and aggregates in ALS disease models PMID:23104007
- PRS4: null, systematic mutation set, Aβ42, increased resistance to the toxicity of Aβ42, a 42 AA aggregate prone proteolytic product of the hum PMID:32054832
- PAU8: null, systematic mutation set, Aβ42, increased resistance to the toxicity of Aβ42, a 42 AA aggregate prone proteolytic product of the hum PMID:32054832
- BRE5: overexpression, systematic mutation set, α-synuclein, overexpression suppresses toxicity of α-syn PMID:28131822
- SCD6 (Scd6p): null, systematic mutation set, Aβ42, increased resistance to the toxicity of Aβ42, a 42 AA aggregate prone proteolytic product of the hum PMID:32054832
- YNL057W: null, systematic mutation set, Aβ42, increased resistance to the toxicity of Aβ42, a 42 AA aggregate prone proteolytic product of the hum PMID:32054832
- MRP7: repressible, systematic mutation set, TDP-43; human RNA-binding protein that forms inclusions and aggregates in ALS disease models PMID:23104007
- POP6: null, heterozygous diploid, systematic mutation set, lactoferricin amino acids 1-11, a derivative of a human cati PMID:23208710
- SPT3: conditional, systematic mutation set, permissive temperature (22°C) | Aβ42, increased resistance to the toxicity of Aβ42, a 42 AA aggregate prone proteolytic product of the hum PMID:32054832; null, systematic mutation set, Aβ42, increased resistance to the toxicity of Aβ42, a 42 AA aggregate prone proteolytic product of the hum PMID:32054832
- DLS1: null, homozygous diploid, systematic mutation set, lactoferricin amino acids 1-11, a derivative of a human cati PMID:23208710
- PBP1: null, systematic mutation set, TDP-43; human RNA-binding protein that forms inclusions and aggregates in ALS disease models PMID:23104007; overexpression, systematic mutation set, α-synuclein, overexpression suppresses toxicity of α-syn PMID:28131822
- SEC63: conditional, systematic mutation set, permissive temperature (22°C) | Aβ42, increased resistance to the toxicity of Aβ42, a 42 AA aggregate prone proteolytic product of the hum PMID:32054832
- GPI2 (phosphatidylinositol N-acetylglucosaminyltransferase): conditional, systematic mutation set, permissive temperature (22°C) | Aβ42, increased resistance to the toxicity of Aβ42, a 42 AA aggregate prone proteolytic product of the hum PMID:32054832
- THR1: null, homozygous diploid, systematic mutation set, MUC7 12-mer, a derivative of a human cationic antimicrobial  PMID:23208710
- QCR8: null, classical genetics, resistance to human 43-kDa TAR DNA binding protein (TDP-43) implicated in amyotrophic lateral sclero PMID:21471218
- CDC11: conditional, systematic mutation set, permissive temperature (22°C) | Aβ42, increased resistance to the toxicity of Aβ42, a 42 AA aggregate prone proteolytic product of the hum PMID:32054832
- JJJ1: null, homozygous diploid, systematic mutation set, cathelicidin KR20, a derivative of a human cationic antimicr PMID:23208710
- FPR1: null, systematic mutation set, Aβ42, increased resistance to the toxicity of Aβ42, a 42 AA aggregate prone proteolytic product of the hum PMID:32054832
- RSP5 (NEDD4 family E3 ubiquitin-protein ligase): null, heterozygous diploid, systematic mutation set, lactoferricin amino acids 1-11, a derivative of a human cati PMID:23208710
- CAR1: null, classical genetics, PAF26, de novo-designed antimicrobial hexapeptide; 64 uM PMID:21078184
- CDC14: conditional, systematic mutation set, permissive temperature (22°C) | Aβ42, increased resistance to the toxicity of Aβ42, a 42 AA aggregate prone proteolytic product of the hum PMID:32054832
- MSS4: conditional, systematic mutation set, permissive temperature (22°C) | Aβ42, increased resistance to the toxicity of Aβ42, a 42 AA aggregate prone proteolytic product of the hum PMID:32054832
- GPI19: conditional, systematic mutation set, permissive temperature (22°C) | Aβ42, increased resistance to the toxicity of Aβ42, a 42 AA aggregate prone proteolytic product of the hum PMID:32054832
- EBP2: conditional, systematic mutation set, permissive temperature (22°C) | Aβ42, increased resistance to the toxicity of Aβ42, a 42 AA aggregate prone proteolytic product of the hum PMID:32054832
- EMI2: null, homozygous diploid, competitive growth, MUC7 12-mer RKSYKCLHKRCR; cationic antimicrobial peptide derived from human salivary mucin PMID:19596888; null, homozygous diploid, systematic mutation set, MUC7 12-mer, a derivative of a human cationic antimicrobial  PMID:23208710; null, homozygous diploid, systematic mutation set, lactoferricin amino acids 1-11, a derivative of a human cati PMID:23208710
- VHC1: null, systematic mutation set, Aβ42, increased resistance to the toxicity of Aβ42, a 42 AA aggregate prone proteolytic product of the hum PMID:32054832
- CDC48 (AAA family ATPase CDC48): overexpression, classical genetics, Htt103Q; Huntingtin protein, exon1 containing 103 polyglutamine repeats PMID:19015277
- SRB6: conditional, systematic mutation set, permissive temperature (22°C) | Aβ42, increased resistance to the toxicity of Aβ42, a 42 AA aggregate prone proteolytic product of the hum PMID:32054832
- ATP15 (F1F0 ATP synthase subunit epsilon): null, classical genetics, increased resistance to treatment with the 1 µM of the antifungal plant defensin Ppdef1 PMID:38248963
- RPL1A: null, classical genetics, PAF26, de novo-designed antimicrobial hexapeptide; 64 uM PMID:21078184
- RPP2B: repressible, systematic mutation set, TDP-43; human RNA-binding protein that forms inclusions and aggregates in ALS disease models PMID:23104007
- ATP23: overexpression, classical genetics, α-synuclein, increasing copy number rescues growth defects induced by high-level expression of α-synuclein PMID:38906862
- PRS5: repressible, systematic mutation set, TDP-43; human RNA-binding protein that forms inclusions and aggregates in ALS disease models PMID:23104007
- ZUO1 (zuotin): repressible, systematic mutation set, TDP-43; human RNA-binding protein that forms inclusions and aggregates in ALS disease models PMID:23104007
- RRP6: null, homozygous diploid, systematic mutation set, K. lactis zymocin; killer eclipse assay; partial resistance PMID:18755837; repressible, systematic mutation set, TDP-43; human RNA-binding protein that forms inclusions and aggregates in ALS disease models PMID:23104007
